SARS-CoV perturbation; 189 Up Genes from GEN3VA; Human bronchial epithelial 2B4 cells; Accession: GSE17400 Platform: GPL570; Entry 4
Homo sapiens, Enrichr library COVID-19 Related Gene Sets 2021

Study: GSE17400
Set type: gene sets from coronavirus studies: infection signatures, host interactors and screen hits
Resource: https://maayanlab.cloud/covid19/

Genes (143):
ACOT7 ADH7 AFTPH AGPS ARMC2 ART4 ASAP2 ATF4 ATP6V0B ATP6V1B2 BIN2 BOP1 BRDT C1QBP CAB39 CARM1 CBFB CCDC91 CDC42EP1 CDKN2B CERS2 CETP CFAP210 CHUK CLIC4
CSNK2B CYSRT1 DBR1 DDX5 DEDD2 DEGS2 DLST DNER DPYSL2 DUSP5 EID2 EIF2B4 EMG1 EMP1 ERI3 ERMN FBLN5 FEM1C FLG2 FST FUT8 GFM2 GFPT1 GTF2E1 HADH
HAMP HCCS HS6ST2 HSD17B2 HSPB9 IGFBP1 IGSF11 IL18 INPP1 IRF9 ITGA2 JSRP1 KRT16 KRT3 KRTAP4-4 LAMC2 LPCAT1 LRRC31 MAP4K3 MB21D2 METTL2B MLF2 MMADHC MSI1 MTCH2
MTHFD2 NDUFA8 NFE2 ODC1 PCDHB5 PCMT1 PDGFC PEBP4 PHACTR3 PIP4K2C PIP5K1C PJA1 PKIB PLAU POU4F3 PRKACB PRPS1 PSAT1 PSMC6 PXN RAB11A RALB RBM18 REEP4 RNASE6
RNF182 RNF41 RRH SCT SDHAF2 SEMA3G SH3BP4 SKA1 SLC10A3 SLC22A4 SLC30A9 SLC6A18 SULT1E1 TAC4 TCTA THNSL1 TP53BP2 TPRA1 TPST2 TRAM1L1 TRIB3 TTC8 TTYH1 TUBA1A TYW1
UBE2E2 UBLCP1 UFM1 UGT2B28 ULBP1 VAMP7 WFDC12 XPOT XRCC4 YTHDF3 YWHAZ ZBTB8A ZFAND1 ZFAND2A ZNF304 ZNF468 ZNF571 ZNF624
